sequence-specific DNA binding
Homo sapiens, Harmonizome dataset GO Molecular Function Annotations 2025

Interacting selectively and non-covalently with DNA of a specific nucleotide composition, e.g. GC-rich DNA binding, or with a specific sequence motif or type of DNA e.g. promotor binding or rDNA binding. (Gene Ontology, GO_0043565)

Link: http://amigo.geneontology.org/amigo/term/GO:0043565
Set type: molecular function
Association: gene-molecular function associations from curated gene annotations
Measurement: association by literature curation

Genes (719):
ABL1, ACD, AHR, ALX1, ALX3, ALX4, ARGFX, ARID5A, ARNT2, ARX, ASCL1, ASCL2, ATF3, ATF4, ATF5, ATF6, ATF6B, ATF7, ATOH1, ATOH7, BACH2, BARHL1, BARHL2, BARX2, BATF,
BATF3, BBX, BCL11B, BCL2, BCL6, BCL6B, BHLHA15, BHLHE22, BHLHE23, BHLHE40, BHLHE41, BMAL1, BPTF, BSX, CALCOCO1, CBFB, CCDC169-SOHLH2, CDX1, CDX2, CDX4, CEBPB, CEBPD, CEBPE, CEBPG, CENPB,
CHCHD2, CHTOP, CLOCK, CPSF4, CREB1, CREB3L1, CREB3L4, CREB5, CREM, CRX, CSRNP1, CSRNP2, CSRNP3, CTC1, CTCF, CTCFL, CUX1, CUX2, CXXC1, CXXC4, CXXC5, DAND5, DLX1, DLX2, DLX3,
DLX4, DLX5, DLX6, DMBX1, DMRT1, DMRT3, DMRTA1, DMRTA2, DMRTC2, DNAJC5, DNMT3A, DPEP2, DPEP3, DPF1, DPRX, DRGX, DUX4, DUXA, E2F1, E2F2, E2F3, E2F4, E2F7, E2F8, EGR1,
EGR2, EGR3, EGR4, ELF2, ELF3, ELF4, ELF5, ELK4, ELOF1, EMX1, EMX2, EN1, EN2, EOMES, EPAS1, ERCC6, ERG, ERH, ESR1, ESRRA, ESRRB, ESRRG, ESX1, ETF1, ETS2,
ETV1, ETV2, ETV3, ETV4, ETV5, ETV7, EVX1, EVX2, FBXL19, FERD3L, FEV, FIGLA, FLII, FOS, FOSB, FOSL1, FOXA1, FOXA2, FOXA3, FOXB1, FOXC1, FOXC2, FOXD1, FOXD2, FOXD3,
FOXD4, FOXE1, FOXE3, FOXF1, FOXF2, FOXG1, FOXH1, FOXI1, FOXJ2, FOXJ3, FOXK1, FOXK2, FOXL1, FOXL2, FOXN2, FOXO1, FOXO3, FOXO4, FOXP1, FOXP2, FOXP3, FOXQ1, FOXR1, FOXR2, GABPA,
GATA1, GATA2, GATA3, GATA4, GATA5, GATA6, GBX2, GCM1, GCM2, GDNF, GFI1, GFI1B, GLI1, GLI2, GLI3, GLIS1, GLIS2, GMEB1, GMEB2, GRHL1, GRHL2, GRHL3, GSC, GSC2, GSX1,
GSX2, GZF1, HAND2, HES2, HES5, HES6, HES7, HESX1, HEY1, HEY2, HHEX, HIC1, HIF1A, HIVEP1, HLF, HLX, HMBOX1, HMX1, HMX2, HNF1A, HNRNPD, HNRNPU, HOXA1, HOXA10, HOXA11,
HOXA13, HOXA2, HOXA4, HOXA5, HOXA6, HOXA7, HOXA9, HOXB1, HOXB13, HOXB2, HOXB4, HOXB5, HOXB6, HOXB7, HOXB8, HOXB9, HOXC10, HOXC11, HOXC12, HOXC13, HOXC4, HOXC8, HOXC9, HOXD1, HOXD10,
HOXD11, HOXD12, HOXD13, HOXD3, HOXD4, HOXD8, HOXD9, HSD17B4, HSF1, HSF2, HSF4, HSF5, HSFY1, IKZF3, IRF2, IRF3, IRF4, IRF5, IRF6, IRF7, IRF8, IRF9, IRX1, IRX2, IRX3,
IRX5, ISL1, ISL2, ISX, JDP2, JMJD4, JUN, JUND, KCNH8, KDM1A, KDM2A, KDM2B, KDM5B, KLF10, KLF11, KLF12, KLF13, KLF14, KLF15, KLF16, KLF17, KLF2, KLF3, KLF4, KLF5,
KLF6, KMT2A, KMT2B, LBX1, LBX2, LEF1, LHX1, LHX3, LHX4, LHX5, LHX6, LHX8, LHX9, LIN28B, LMX1A, LMX1B, LOC102724023, LONP1, LRWD1, MAEL, MAF, MAFA, MAFB, MAFF, MAFG,
MAFK, MAPT, MAX, MBD1, MBD3L1, MBD3L2, MBD3L2B, MBD3L3, MBD3L4, MBD3L5, MBNL2, MECP2, MEF2A, MEF2B, MEF2C, MEF2D, MEIS2, MEIS3, MEOX1, MEOX2, MESP2, MIA3, MIXL1, MLXIPL, MMP12,
MNX1, MSGN1, MSX1, MSX2, MYBBP1A, MYBL2, MYCN, MYF6, MYOD1, MYOG, MYRF, MYRFL, MYT1, NANOG, NEUROD1, NEUROD2, NEUROG1, NEUROG2, NFAT5, NFATC1, NFATC2, NFATC3, NFATC4, NFE2, NFE2L2,
NFIB, NFIX, NFKB2, NHLH1, NHLH2, NKX2-3, NKX2-5, NKX2-8, NKX3-1, NKX3-2, NKX6-2, NKX6-3, NLRP3, NOBOX, NOTO, NPAS2, NR1D1, NR1D2, NR1H4, NR1I2, NR1I3, NR2C1, NR2C2, NR2E1, NR2E3,
NR2F1, NR2F2, NR2F6, NR3C1, NR3C2, NR4A1, NR4A2, NR5A1, NR5A2, NR6A1, NRL, OLIG2, OLIG3, ONECUT1, ONECUT2, ONECUT3, OSR1, OSR2, OTX1, OTX2, OVOL1, OVOL2, PAX1, PAX2, PAX3,
PAX4, PAX6, PAX7, PAX8, PAX9, PBX1, PBX4, PDHX, PGBD1, PGBD2, PGBD3, PHOX2A, PHOX2B, PIF1, PITX1, PITX2, PITX3, PKNOX1, PKNOX2, PLAGL2, POLR1B, POLRMT, POT1, POU1F1, POU2AF2,
POU2F1, POU2F2, POU2F3, POU3F1, POU3F2, POU3F3, POU3F4, POU4F1, POU4F3, POU5F1, POU6F1, PPARA, PPARD, PPARG, PPARGC1A, PRDM1, PRDM16, PRDM2, PRDM4, PRDM5, PRMT1, PRMT5, PROP1, PROX1, PRRX2,
PTF1A, RAG1, RAG2, RARA, RARB, RARG, RAX, RBPJ, REPIN1, RFX1, RFX2, RFX3, RFX4, RFX5, RFX7, RHOXF1, RHOXF2, RNASEH2A, RORA, RORB, RORC, RPA4, RUNX2, RUNX3, RXRA,
RXRB, RXRG, SAFB, SAFB2, SATB1, SCRT1, SCRT2, SCX, SHOX, SHOX2, SIRT3, SIX1, SIX2, SIX3, SIX4, SIX6, SKOR1, SKOR2, SLC25A37, SLTM, SMAD3, SMAD4, SMAD5, SMG1, SMG5,
SMG6, SMG7, SMIM44, SNAI1, SNAI2, SNAI3, SNAPC1, SOX10, SOX12, SOX13, SOX14, SOX18, SOX2, SOX3, SOX30, SOX4, SOX7, SOX8, SOX9, SP2, SP3, SP4, SP8, SP9, SPDEF,
SPI1, SPIB, SREBF1, SREBF2, SRF, STN1, TAF1, TBX1, TBX15, TBX18, TBX19, TBX2, TBX20, TBX21, TBX3, TBX5, TBX6, TBXT, TCF12, TCF21, TCF7, TCF7L1, TCF7L2, TCFL5, TEAD1,
TEAD2, TEF, TELO2, TEN1, TERF1, TERF2, TERF2IP, TERT, TET1, TET3, TFAM, TFAP2A, TFAP2B, TFAP2C, TFAP2E, TFAP4, TFCP2, TFCP2L1, TFE3, TFEB, TFEC, TGIF1, TGIF2, TGIF2LX, TGIF2LY,
THAP1, THAP9, THRB, TINF2, TLR9, TLX2, TLX3, UBP1, UHRF1, UNCX, UPF1, UPF2, UPF3A, USF1, USF2, VAX1, VAX2, VENTX, VSX1, VSX2, WDR77, WT1, XBP1, XPA, XRCC5,
XRCC6, YBX1, YY1, YY2, ZBED1, ZBTB10, ZBTB12, ZBTB14, ZBTB18, ZBTB2, ZBTB20, ZBTB21, ZBTB22, ZBTB26, ZBTB32, ZBTB33, ZBTB37, ZBTB38, ZBTB4, ZBTB43, ZBTB45, ZBTB49, ZBTB7A, ZBTB7B, ZCWPW1,
ZFP1, ZFP41, ZFP42, ZFY, ZGPAT, ZIC1, ZIC3, ZIC4, ZIC5, ZKSCAN2, ZKSCAN3, ZNF12, ZNF140, ZNF148, ZNF174, ZNF177, ZNF224, ZNF23, ZNF24, ZNF250, ZNF263, ZNF274, ZNF276, ZNF281, ZNF282,
ZNF296, ZNF300, ZNF316, ZNF32, ZNF343, ZNF345, ZNF35, ZNF384, ZNF385D, ZNF396, ZNF410, ZNF423, ZNF438, ZNF444, ZNF449, ZNF451, ZNF454, ZNF460, ZNF501, ZNF524, ZNF580, ZNF597, ZNF660, ZNF672, ZNF684,
ZNF704, ZNF711, ZNF713, ZNF740, ZNF75A, ZNF76, ZNF768, ZNF771, ZNF784, ZNF787, ZNF821, ZSCAN1, ZSCAN10, ZSCAN16, ZSCAN23, ZSCAN29, ZSCAN4, ZSCAN5A, ZSCAN9
